regulation of megakaryocyte differentiation
Homo sapiens, miEAA, miRPathDB GO Biological process mature

microRNAs (19):
hsa-miR-624-3p hsa-miR-130b-3p hsa-miR-615-3p hsa-miR-27a-3p hsa-miR-671-5p hsa-miR-6782-3p hsa-miR-92a-3p hsa-miR-574-3p hsa-miR-152-3p hsa-miR-34a-5p hsa-miR-17-5p hsa-miR-148a-3p hsa-miR-1-3p hsa-miR-675-5p hsa-miR-27b-3p hsa-miR-4260 hsa-miR-182-5p hsa-miR-320c hsa-miR-652-3p
